Organism: Homo sapiens
Source: DisGeNET, all sources
Class: Disease or Syndrome

Score below 0.1, mostly text-mined (11):
- NPR3 (natriuretic peptide receptor 3)
- GUCY2C (guanylate cyclase 2C)
- GUCA2B (guanylate cyclase activator 2B)
- BID (BH3 interacting domain death agonist)
- CLCN2 (chloride voltage-gated channel 2)
- GUCA2A (guanylate cyclase activator 2A)
- HTR4 (5-hydroxytryptamine receptor 4)
- SYMPK (symplekin scaffold protein)
- NCOA6 (nuclear receptor coactivator 6)
- PACC1 (proton activated chloride channel 1)
- LGALS14 (galectin 14)

Disease: Irritable bowel syndrome with constipation
UMLS: C4268639
